# regulation of norepinephrine secretion

Organism: Rattus norvegicus
Source: Gene Ontology annotations
Aspect: biological process
Evidence codes: IMP mutant phenotype; ISO sequence orthology; ISS sequence or structural similarity

Any process that modulates the frequency, rate or extent of the regulated release of norepinephrine.

Genes annotated directly (6):
- Hrh3 (histamine receptor H3): involved in, IMP PMID:15076218
- Adora3 (adenosine A3 receptor): involved in, IMP PMID:16539684
- Adora2a (adenosine A2a receptor): involved in, IMP PMID:16539684
- Ptger3 (prostaglandin E receptor 3): involved in, IMP PMID:12524145
- Chrna7 (cholinergic receptor nicotinic alpha 7 subunit): acts upstream of or within, ISO
- Ffar3 (free fatty acid receptor 3): involved in, ISS

Further genes annotated to more specific terms (17):
Adora2b Adra2a Adra2c Agt Agtr2 C5 Crh Crhr2 Ghsr Kcnb1 Oxt Oxtr P2ry1 P2ry12 Plcd1 Ptgs1 Stx1a

Identifier: GO:0014061
Synonyms: regulation of noradrenaline secretion
Parent terms: is a regulation of catecholamine secretion
Regulates: regulates norepinephrine secretion
Child terms with annotated genes: negative regulation of norepinephrine secretion (11); positive regulation of norepinephrine secretion (7)
